Organism: Homo sapiens
Source: DSigDB
Evidence: approved drug, ChEMBL activity

Targets (8):
- CYP1A2 (cytochrome P450 family 1 subfamily A member 2)
- CYP2C19 (cytochrome P450 family 2 subfamily C member 19)
- CYP2C9 (cytochrome P450 family 2 subfamily C member 9)
- CYP2D6 (cytochrome P450 family 2 subfamily D member 6 (gene/pseudogene))
- CYP3A4 (cytochrome P450 family 3 subfamily A member 4)
- NFE2L2 (NFE2 like bZIP transcription factor 2): Potency 4.6 nM; Potency 42163.2 nM; Potency 5.2 nM
- NR3C1 (nuclear receptor subfamily 3 group C member 1): Potency 15.8 nM
- RELA (RELA proto-oncogene, NF-kB subunit)

Compound: dexamethasone
